# Mast3

Organism: Mus musculus
Source: miEAA, miRTarBase mature

microRNAs (6):
mmu-miR-466f-3p, mmu-miR-466o-3p, mmu-miR-466i-3p, mmu-miR-466m-3p, mmu-miR-362-3p, mmu-miR-329-3p
